Ehlers-Danlos syndrome classic-like 2
Homo sapiens, Alliance of Genome Resources disease annotations

An Ehlers-Danlos syndrome that has material basis in homozygous or compound heterozygous mutation in the AEBP1 gene on chromosome 7p13 and that is characterized by severe joint and skin laxity, osteoporosis involving the hips and spine, osteoarthritis, soft redundant skin that can be acrogeria-like, delayed wound healing with abnormal atrophic scarring, and shoulder, hip, knee, and ankle dislocations.

Identifier: DOID:0080732
Synonyms: AEBP1-related condition; AEBP1-related disorders; EDSCLL2
Parent terms: is a autosomal recessive disease; is a Ehlers-Danlos syndrome
Evidence codes: IAGP association of genotype and phenotype

Associated genes (1):
- AEBP1 (AE binding protein 1): implicated, IAGP
